decreased body weight (part 2 of 4)
Mus musculus, Mouse Genome Informatics, Mammalian Phenotype annotations of single-gene genotypes

lower than normal average weight

Identifier: MP:0001262
Synonyms: decreased weight; low body weight; reduced body weight; reduced weight
Parent terms: is a abnormal body weight; is a decreased body size; is a decreased total tissue mass
Child terms with annotated genes: weight loss (317); slow postnatal weight gain (201)

Genes whose perturbation gives this phenotype, continued:
- Ebp (EBP cholestenol delta-isomerase): Ebp<Td>/Ebp<+>; Ebp<Td-ho>/Ebp<+> PMID:9250864
- Eda: Eda<Ta-6J>/Y PMID:14506134
- Edaradd: Edaradd<cr>/Edaradd<cr> PMID:24539712
- Edn2: Edn2<tm1Ywa>/Edn2<tm1Ywa> PMID:23676500
- Ednra: Ednra<m1Mhda>/Ednra<m1Mhda> PMID:27671791
- Eef1a2: Eef1a2<em#Abb>/Eef1a2<+> PMID:32160274; Eef1a2<em#Abb>/Eef1a2<em#Abb> PMID:32160274; Eef1a2<em1Abb>/Eef1a2<em1Abb> PMID:32160274
- Efna5: Efna5<tm1Ddmo>/Efna5<tm1Ddmo> PMID:26672804
- Egfr: Egfr<tm2(EGFR)Wag>/Egfr<tm2(EGFR)Wag> PMID:12925580; Egfr<wa2>/Egfr<Wa5> PMID:15366372; Egfr<tm1Wag>/Egfr<tm1Wag> PMID:7618085
- Egln1: Egln1<Gt(RRG405)Byg>/Egln1<Gt(RRG405)Byg> PMID:20185832
- Egr1: Egr1<tm1Pch>/Egr1<tm1Pch> PMID:9440815
- Egr2: Egr2<tm1Pch>/Egr2<tm1Pch> PMID:7903221
- Ehd1: Ehd1<tm1.2Haba>/Ehd1<tm1.2Haba> PMID:20359371
- Eif2ak3: Eif2ak3<tm1Dron>/Eif2ak3<tm1Dron> PMID:11430819
- Eif2b4: Eif2b4<tm1.1Vdk>/Eif2b4<tm1.1Vdk> PMID:26974157
- Eif2b5: Eif2b5<tm1.1Vdk>/Eif2b5<tm1.1Vdk> PMID:26974157
- Eif3e: Eif3e<tm1Fshb>/Eif3e<+> PMID:30087825
- Eif3m: Eif3m<tm1.1Nju>/Eif3m<+> PMID:24003236
- Eif4e: Eif4e<Tn(pb-Act-RFP)1Xwu>/Eif4e<+> PMID:34013332
- Eif4ebp1: Eif4ebp1<tm1Nso>/Eif4ebp1<tm1Nso> PMID:11590436; Eif4ebp1<tm1Pjb>/Eif4ebp1<tm1Pjb> PMID:9395487
- Eif4h: Eif4h<Gt(Ex279)Byg>/Eif4h<Gt(Ex279)Byg> PMID:22234171
- Eif6: Eif6<tm1Sbif>/Eif6<+> PMID:18784653
- Elk4: Elk4<tm1a(EUCOMM)Wtsi>/Elk4<+>; Elk4<tm1a(EUCOMM)Wtsi>/Elk4<tm1a(EUCOMM)Wtsi>
- Elmod1: Elmod1<tm1a(EUCOMM)Hmgu>/Elmod1<tm1a(EUCOMM)Hmgu>
- Elmod3 (ELMO/CED-12 domain containing 3): Elmod3<em1Jili>/Elmod3<em1Jili> PMID:31628468
- Elp1: Elp1<tm1.2Id>/Elp1<tm1.2Id> PMID:22922231; Elp1<tm1.1Id>/Elp1<tm1.2Id> PMID:22922231
- Elp2: Elp2<em2Bjw>/Elp2<em2Bjw> PMID:33976153; Elp2<em2Bjw>/Elp2<em3Bjw> PMID:33976153
- Eml1: Eml1<heco>/Eml1<heco> PMID:18562329
- Enam: Enam<abte>/Enam<+> PMID:22813216; Enam<Abte2>/Enam<+> PMID:22813216
- Enpp1: Enpp1<ttw>/Enpp1<ttw> PMID:9359030; Enpp1<em1(IMPC)Ccpcz>/Enpp1<em1(IMPC)Ccpcz>
- Entpd5: Entpd5<tm1Rre>/Entpd5<tm1Rre> PMID:19176496; Entpd5<m1Btlr>/Entpd5<m1Btlr>
- Epc1: Epc1<tm1a(EUCOMM)Wtsi>/Epc1<+>
- Epg5: Epg5<tm1Ygz>/Epg5<tm1Ygz> PMID:23479740
- Eprs1 (glutamyl-prolyl-tRNA synthetase 1): Eprs1<tm1.1Xen>/Eprs1<tm1.1Xen> PMID:28178239
- Eps15l1: Eps15l1<tm1.1Noff>/Eps15l1<tm1.1Noff> PMID:30692166
- Erbb3: Erbb3<tm1Cbm>/Erbb3<tm1Cbm> PMID:9338783; Erbb3<tm2Cbm>/Erbb3<tm2Cbm> PMID:9338783; Erbb3<tm1.1(ERBB3)Mul>/Erbb3<tm1.1(ERBB3)Mul> PMID:22665265
- Ercc1: Ercc1<tm1Jhjh>/Ercc1<tm1Jhjh> PMID:22701168; Ercc1<tm2Jhjh>/Ercc1<tm2Jhjh> PMID:22701168; Ercc1<tm1Jhjh>/Ercc1<tm2Jhjh> PMID:22701168
- Ercc4: Ercc4<tm1Fwa>/Ercc4<tm1Fwa> PMID:14729965
- Ercc6: Ercc6<tm1Gvh>/Ercc6<tm1Gvh> PMID:9150142
- Esam: Esam<tm1Tq>/Esam<tm1Tq> PMID:12819200; Esam<tm1Dvst>/Esam<tm1Dvst> PMID:16818677
- Esco1: Esco1<tm1(KOMP)Wtsi>/Esco1<tm1(KOMP)Wtsi>
- Esr1: Esr1<tm1Ksk>/Esr1<tm1Ksk> PMID:10805804
- Esrra: Esrra<tm1Vgi>/Esrra<tm1Vgi> PMID:14585956
- Ets1: Ets1<tm1Fwa>/Ets1<tm1Fwa> PMID:15384043
- Etv5: Etv5<tm1Kmm>/Etv5<tm1Kmm> PMID:18032421; Etv5<sco>/Etv5<sco> PMID:24204802
- Evc2 (EvC ciliary complex subunit 2): Evc2<tm1.1Mis>/Evc2<tm1.1Mis> PMID:26219237
- Evx2: Evx2<tm1Ddu>/Evx2<tm1Ddu> PMID:8978698
- Ewsr1: Ewsr1<tm1Sblee>/Ewsr1<tm1Sblee> PMID:17415412
- Eya3: Eya3<Gt(W096D02)Wrst>/Eya3<Gt(W096D02)Wrst> PMID:19102749
- Eya4: Eya4<tm1Jse>/Eya4<tm1Jse> PMID:18219393
- Ezr: Ezr<tm1Sats>/Ezr<tm1Sats> PMID:15809309
- f: f/f PMID:5929249
- F3: F3<tm1Gjb>/F3<tm1Gjb> PMID:9192667
- Fabp12 (fatty acid binding protein 12): Fabp12<tm1a(EUCOMM)Wtsi>/Fabp12<tm1a(EUCOMM)Wtsi>
- Fads2: Fads2<tm1Mtna>/Fads2<tm1Mtna> PMID:19351970
- Fam107b: Fam107b<tm1a(KOMP)Wtsi>/Fam107b<tm1a(KOMP)Wtsi>
- Fam20c (FAM20C, golgi associated secretory pathway kinase): Fam20c<tm1Lex>/Fam20c<tm1Lex> PMID:22732358
- Fam219a (family with sequence similarity 219, member A): Fam219a<em1(IMPC)Ccpcz>/Fam219a<em1(IMPC)Ccpcz>
- Fam76b: Fam76b<Gt(IST14004H1)Tigm>/Fam76b<Gt(IST14004H1)Tigm> PMID:37643469
- Fanca: Fanca<tm1.1Wong>/Fanca<tm1.1Wong> PMID:12913077; Fanca<tm1Wong>/Fanca<tm1Wong> PMID:12913077
- Fancd2: Fancd2<tm1Hou>/Fancd2<tm1Hou> PMID:12893777; Fancd2<Gt(OST57859)Lex>/Fancd2<Gt(OST57859)Lex> PMID:19217432
- Fanci (Fanconi anemia, complementation group I): Fanci<tm1.1Itl>/Fanci<tm1.1Itl> PMID:31219578
- Far1: Far1<em1(IMPC)Wtsi>/Far1<em1(IMPC)Wtsi> PMID:37039784
- Fbln1: Fbln1<tm1Tmpl>/Fbln1<tm1Tmpl> PMID:11564885
- Fbn1: Fbn1<em1Chop>/Fbn1<+> PMID:29106398
- Fbxl4: Fbxl4<tm1.2Lrsn>/Fbxl4<tm1.2Lrsn> PMID:32525278
- Fbxo11: Fbxo11<Jf>/Fbxo11<+> PMID:12943368
- Fbxo38: Fbxo38<em1Crmk>/Fbxo38<em1Crmk> PMID:35769260
- Fbxo41: Fbxo41<tm1(KOMP)Vlcg>/Fbxo41<tm1(KOMP)Vlcg> PMID:26063905
- Fbxw7as1: Fbxw7as1<tm1Opaz>/Fbxw7as1<+> PMID:16293765
- Fbxw8 (F-box and WD-40 domain protein 8): Fbxw8<Gt(RRT057)Byg>/Fbxw8<Gt(RRT057)Byg> PMID:17998335
- Fcgr2b: Fcgr2b<tm1Ttk>/Fcgr2b<tm1Ttk> PMID:10981970
- Fcor: Fcor<tm1Jnak>/Fcor<tm1Jnak> PMID:22510882
- Fem1a: Fem1a<tm1Seno>/Fem1a<tm1Seno> PMID:26439841
- Fez1: Fez1<tm1Kei>/Fez1<tm1Kei> PMID:18647754
- Ffar2: Ffar2<tm2Lex>/Ffar2<tm2Lex> PMID:19917676
- Ffar3: Ffar3<tm1Reh>/Ffar3<tm1Reh> PMID:18931303
- Fgf10: Fgf10<tm1Ska>/Fgf10<+> PMID:21742743
- Fgf14 (fibroblast growth factor 14): Fgf14<tm1Dor>/Fgf14<tm1Dor> PMID:12123606; Fgf14<em1(IMPC)Ccpcz>/Fgf14<em1(IMPC)Ccpcz>
- Fgf23: Fgf23<tm1Tyam>/Fgf23<tm1Tyam> PMID:14966565; Fgf23<tm1Blan>/Fgf23<tm1Blan> PMID:15579309; Fgf23<tm1Sliu>/Fgf23<tm1Sliu> PMID:16449303; 1 more
- Fgf3: Fgf3<M1Btlr>/Fgf3<M1Btlr>
- Fgf8: Fgf8<tm2.1Jyhl>/Fgf8<tm2.1Jyhl> PMID:19968985; Fgf8<tm2.1Jyhl>/Fgf8<+> PMID:19968985
- Fgfr2: Fgfr2<tm3.1Lni>/Fgfr2<tm3.1Lni> PMID:12135917; Fgfr2<tm3.1Cxd>/Fgfr2<+> PMID:18242159
- Fgfr3: Fgfr3<tm1Cxd>/Fgfr3<tm1Cxd> PMID:9887329; Fgfr3<tm1Cxd>/Fgfr3<+> PMID:9887329; Fgfr3<tm1Dor>/Fgfr3<tm1Dor> PMID:8630492; 4 more
- Fgfr4: Fgfr4<tm1Cxd>/Fgfr4<tm1Cxd> PMID:9716527; Fgfr4<M1Btlr>/Fgfr4<M1Btlr>
- Fhl1: Fhl1<tm1.1Mihi>/Y PMID:25274776; Fhl1<tm1a(EUCOMM)Wtsi>/Fhl1<tm1a(EUCOMM)Wtsi>
- Fig4: Fig4<plt1>/Fig4<plt1> PMID:17572665; Fig4<plt1>/Fig4<plt1> PMID:23623387
- Fign: Fign<fi>/Fign<fi>
- Fkbp4: Fkbp4<tm1Shou>/Fkbp4<tm1Shou> PMID:17142810
- Fkrp: Fkrp<tm1Itl>/Fkrp<tm1Itl> PMID:20675713; Fkrp<tm1Scbr>/Fkrp<tm1Scbr> PMID:19155270
- Flnb: Flnb<Gt(BGB085)Byg>/Flnb<Gt(BGB085)Byg> PMID:17360453; Flnb<Gt(RRF239)Byg>/Flnb<Gt(RRF239)Byg> PMID:17635842
- Flt3: Flt3<m1Btlr>/Flt3<m1Btlr> PMID:20457904
- fm: fm/fm
- Fmo5: Fmo5<tm1Eshe>/Fmo5<tm1Eshe> PMID:26049045
- Fnip1: Fnip1<em1(IMPC)Ccpcz>/Fnip1<em1(IMPC)Ccpcz>
- Fos: Fos<tm1Wag>/Fos<tm1Wag> PMID:1465144
- Foxa1: Foxa1<tm1Stf>/Foxa1<tm1Stf> PMID:10468578
- Foxb1: Foxb1<tm1Pgr>/Foxb1<tm1Pgr> PMID:9409663
- Foxi3: Foxi3<em3Akg>/Foxi3<tm1.2Akg> PMID:37041148
- Foxk2: Foxk2<tm1.2Sven>/Foxk2<tm1.2Sven> PMID:30700909
- Foxl2: Foxl2<tm1Gpil>/Foxl2<tm1Gpil> PMID:15056605
- Foxn1: Foxn1<nu-Y>/Foxn1<nu-Y>; Foxn1<nu>/Foxn1<nu> PMID:5980117
- Foxn3: Foxn3<Gt(XE749)Byg>/Foxn3<Gt(XE749)Byg> PMID:20691664
- Foxp2: Foxp2<tm1Momo>/Foxp2<tm1Momo> PMID:18287060; Foxp2<tm1Momo>/Foxp2<+> PMID:18287060
- Foxp3: Foxp3<sf>/Y PMID:2320565
- Fpgs: Fpgs<tm1a(EUCOMM)Hmgu>/Fpgs<+>
- Frl: Frl<a>/Frl<+> PMID:6863894; Frl<b>/Frl<+> PMID:6863894; Frl<c>/Frl<+> PMID:6863894
- Frrs1l (ferric-chelate reductase 1 like): Frrs1l<tm1b(EUCOMM)Hmgu>/Frrs1l<tm1b(EUCOMM)Hmgu> PMID:30692144
- Fryl (FRY like transcription coactivator): Fryl<Gt(Ayu21-T312)Imeg>/Fryl<Gt(Ayu21-T312)Imeg> PMID:29409347
- Fto: Fto<tm1Urt>/Fto<tm1Urt> PMID:19234441; Fto<I367F>/Fto<I367F> PMID:19680540; Fto<I367F>/Fto<+> PMID:19680540; 4 more
- Ftsj1: Ftsj1<tm1Tomik>/Y PMID:33771871
- Fuom: Fuom<tm1Ckp>/Fuom<tm1Ckp> PMID:20609214; Fuom<tm1Ckp>/Fuom<+> PMID:20609214
- Fus: Fus<tm1(DDIT3)Dron>/Fus<tm1(DDIT3)Dron> PMID:10654943
- Fzd9: Fzd9<tm1Lex>/Fzd9<tm1Lex>
- G0s2: G0s2<tm1(KOMP)Vlcg>/G0s2<tm1(KOMP)Vlcg> PMID:24194501; G0s2<tm1Jgte>/G0s2<tm1Jgte> PMID:25381555
- G6pc3: G6pc3<tm1Rmob>/G6pc3<tm1Rmob> PMID:17023421
- Gabbr1: Gabbr1<tm1Pngl>/Gabbr1<tm1Pngl> PMID:11414794
- Gabbr2: Gabbr2<tm1Arca>/Gabbr2<tm1Arca> PMID:15451409
- Gabra1: Gabra1<tm2Geh>/Gabra1<tm2Geh> PMID:15660664; Gabra1<tm2.1Geh>/Gabra1<+> PMID:15660664; Gabra1<tm1Twr>/Gabra1<tm1Twr> PMID:11331371
- Gad2 (glutamic acid decarboxylase 2): Gad2<tm1Miya>/Gad2<tm1Miya> PMID:14676944
- Galc: Galc<twi>/Galc<twi> PMID:20441793; Galc<M1Btlr>/Galc<M1Btlr>; Galc<M1Btlr>/Galc<+>
- Gamt: Gamt<tm1Isb>/Gamt<tm1Isb> PMID:15028668; Gamt<m1Btlr>/Gamt<m1Btlr>
- Gap43: Gap43<tm1Mcf>/Gap43<tm1Mcf> PMID:7859286; Gap43<tm1a(EUCOMM)Wtsi>/Gap43<+>
- Garem1: Garem1<em1.1Hkon>/Garem1<em1.1Hkon> PMID:36084556
- Garin1a (golgi associated RAB2 interactor 1A): Garin1a<em1(IMPC)Ccpcz>/Garin1a<em1(IMPC)Ccpcz>
- Gars1: Gars1<C201R>/Gars1<+> PMID:19470612; Gars1<C201R>/Gars1<C201R> PMID:19470612; Gars1<Nmf249>/Gars1<+> PMID:22144914; 2 more
- Gata2: Gata2<tm2(Gata2)Jeng>/Gata2<tm2(Gata2)Jeng> PMID:18233958
- Gatm: Gatm<tm1.1Isb>/Gatm<tm1.1Isb> PMID:23026748
- Gba1 (glucosylceramidase beta 1): Gba1<tm1Rlp>/Gba1<tm1Rlp> PMID:11994410
- Gcgr: Gcgr<tm1Jcp>/Gcgr<tm1Jcp> PMID:21853126
- Gch1: Gch1<em1Ypt>/Gch1<em1Ypt> PMID:30742839
- Gck: Gck<Rgsc210>/Gck<Rgsc210> PMID:15102714; Gck<Rgsc392>/Gck<Rgsc392> PMID:15102714; Gck<Rgsc702>/Gck<Rgsc702> PMID:15102714; 2 more
- Gdf15: Gdf15<tm1Sjl>/Gdf15<tm1Sjl> PMID:23986522
- Gdf5: Gdf5<brp>/Gdf5<brp> PMID:17085896
- Gdf6: Gdf6<tm1Lex>/Gdf6<tm1Lex>
- Gfap: Gfap<tm3Mes>/Gfap<tm3Mes> PMID:17065456; Gfap<tm2Mes>/Gfap<tm2Mes> PMID:17065456
- Gfi1: Gfi1<tm1Tmo>/Gfi1<tm1Tmo> PMID:11810106
- Gfra2: Gfra2<tm1Msa>/Gfra2<tm1Msa> PMID:10069331; Gfra2<tm1Jmi>/Gfra2<tm1Jmi> PMID:17585017
- Ggt1: Ggt1<tm1Zuk>/Ggt1<tm1Zuk> PMID:8755578; Ggt1<enu1>/Ggt1<enu1> PMID:9139708
- Gh: Gh<m1Btlr>/Gh<m1Btlr>
- Ghr (growth hormone receptor): Ghr<tm1Jjk>/Ghr<tm1Jjk> PMID:19884384; Ghr<tm1Jjk>/Ghr<tm1Jjk> PMID:10067829; Ghr<tm1Jjk>/Ghr<tm1Jjk> PMID:15138153; 4 more
- Ghrh: Ghrh<tm1Salv>/Ghrh<tm1Salv> PMID:15155578
- Ghrhr: Ghrhr<lit>/Ghrhr<lit> PMID:15388648; Ghrhr<lit>/Ghrhr<lit>
- Ghsr: Ghsr<tm1Rgs>/Ghsr<tm1Rgs> PMID:15070777; Ghsr<tm1Lowl>/Ghsr<tm1Lowl> PMID:16322794
- Gigyf2: Gigyf2<Gt(XH076)Byg>/Gigyf2<Gt(XH076)Byg> PMID:19744960
- Gip: Gip<tm1Nina>/Gip<tm1Nina> PMID:31977316
- Gipc1: Gipc1<Gt(OST93079)Lex>/Gipc1<Gt(OST93079)Lex> PMID:16740480
- Git1: Git1<tm1.2Rtp>/Git1<tm1.2Rtp> PMID:19383529; Git1<Gt(FHCRC-GT-S10-12C1)Sor>/Git1<Gt(FHCRC-GT-S10-12C1)Sor> PMID:21499268
- Gja1 (gap junction protein, alpha 1): Gja1<tm6.1(Gjb3)Kwi>/Gja1<tm6.1(Gjb3)Kwi> PMID:16449318; Gja1<tm2(Gjb1)Kwi>/Gja1<tm2(Gjb1)Kwi> PMID:10996788; Gja1<tm3(Gja5)Kwi>/Gja1<tm3(Gja5)Kwi> PMID:10996788; 1 more
- Gjb1: Gjb1<tm1Kwi>/Gjb1<tm1Kwi> PMID:8790370; Gjb1<tm1Kwi>/Y PMID:8790370
- Glg1 (golgi apparatus protein 1): Glg1<Gt(KST005)Byg>/Glg1<Gt(KST005)Byg> PMID:20023171
- Glp1r: Glp1r<tm1Ddr>/Glp1r<tm1Ddr> PMID:23434938
- Glra1: Glra1<tm1Betz>/Glra1<tm1Betz> PMID:17114051; Glra1<tm1.1Geh>/Glra1<tm1.1Geh>; Glra1<tm2.1Geh>/Glra1<tm2.1Geh>
- Gmnc: Gmnc<tm1.1Strc>/Gmnc<tm1.1Strc> PMID:26933123
- Gmppa: Gmppa<tm1d(EUCOMM)Wtsi>/Gmppa<tm1d(EUCOMM)Wtsi> PMID:33755596
- Gna11: Gna11<tm1a(EUCOMM)Wtsi>/Gna11<tm1a(EUCOMM)Wtsi>
- Gnai2: Gnai2<tm1Lbi>/Gnai2<tm1Lbi> PMID:7663509; Gnai2<tm1Lbi>/Gnai2<tm1Lbi> PMID:8613481; Gnai2<tm1Lbi>/Gnai2<tm1Lbi> PMID:14612574; 1 more
- Gnao1 (guanine nucleotide binding protein, alpha O): Gnao1<tm1Lbi>/Gnao1<tm1Lbi> PMID:9501252
- Gnas (GNAS complex locus): Gnas<Oedsml>/Gnas<+> PMID:11001929; Gnas<tm1Lsw>/Gnas<+> PMID:10712433
- Gnaz: Gnaz<tm1Iah>/Gnaz<tm1Iah> PMID:10869496
- Gnb1: Gnb1<em1Dgold>/Gnb1<+> PMID:37275776
- Gne: Gne<tm1Dar>/Gne<tm1Dar> PMID:17549255
- Gnpat: Gnpat<tm1Just>/Gnpat<tm1Just> PMID:12874108
- Gnptab: Gnptab<Gt(OST97730)Lex>/Gnptab<Gt(OST97730)Lex> PMID:17962477; Gnptab<tm1Dkji>/Gnptab<tm1Dkji> PMID:26857995
- Gnrh1: Gnrh1<hpg>/Gnrh1<hpg> PMID:198666
- Golga2: Golga2<tm1.2Baos>/Golga2<tm1.2Baos> PMID:28028212; Golga2<tm1(KOMP)Vlcg>/Golga2<tm1(KOMP)Vlcg> PMID:29128360; Golga2<tm1.2Baos>/Golga2<tm1.2Baos> PMID:28055014
- Gpam: Gpam<tm1Rcol>/Gpam<tm1Rcol> PMID:12417724
- Gpd2: Gpd2<tm1Lbr>/Gpd2<tm1Lbr> PMID:12093799; Gpd2<tm1Lbr>/Gpd2<+> PMID:12093799; Gpd2<tm1Tka>/Gpd2<tm1Tka> PMID:9974390; 1 more
- Gper1: Gper1<tm1.1Lmlf>/Gper1<tm1.1Lmlf> PMID:18845638
- Gpi1: Gpi1<b-m1Neu>/Gpi1<b-m1Neu> PMID:8417789; Gpi1<b-m2Neu>/Gpi1<b-m2Neu> PMID:8417789
- Gpr119: Gpr119<tm1Tjkw>/Gpr119<tm1Tjkw> PMID:19282326
- Gpr27: Gpr27<tm1Tac>/Gpr27<tm1Tac> PMID:32221326
- Gpr82: Gpr82<tm1Shbg>/Gpr82<tm1Shbg> PMID:22216272; Gpr82<tm1Shbg>/Y PMID:22216272
- Gpr83 (G protein-coupled receptor 83): Gpr83<em1(IMPC)Ccpcz>/Gpr83<em1(IMPC)Ccpcz>
- Gpr85: Gpr85<tm1Mima>/Gpr85<tm1Mima> PMID:18413613
- Gpsm1: Gpsm1<tm1.1Lajb>/Gpsm1<tm1.1Lajb> PMID:18450958
- Gpx1: Gpx1<tm1Mgr>/Gpx1<tm1Mgr> PMID:10754271
- Grb10: Grb10<tm1.1Fuis>/Grb10<+> PMID:19174477
- Grb14 (growth factor receptor bound protein 14): Grb14<tm1Daly>/Grb14<tm1Daly> PMID:14749734
- gri (grey intense): gri/gri PMID:11130986
- Gria2 (glutamate receptor, ionotropic, AMPA2 (alpha 2)): Gria2<tm1Rod>/Gria2<tm1Rod> PMID:8938126; Gria2<tm2Rsp>/Gria2<tm2Rsp> PMID:10195181; Gria2<tm2.1Rsp>/Gria2<+> PMID:10195181
- Gria3: Gria3<tm1Dgen>/Gria3<tm1Dgen>
- Gria4: Gria4<tm1Yfkk>/Gria4<tm1Yfkk> PMID:20662939
- Grid1: Grid1<tm1Jnz>/Grid1<tm1Jnz> PMID:17438141
- Grid2: Grid2<ts3>/Grid2<ts3> PMID:25250835
- Grik1: Grik1<tm2Sfh>/Grik1<tm2Sfh> PMID:10516295
- Grik2: Grik2<tm1Sfh>/Grik2<tm1Sfh> PMID:9580260
- Grin1: Grin1<tm1Bhk>/Grin1<tm1Bhk> PMID:10481908; Grin1<tm2Blt>/Grin1<tm2Blt> PMID:10818139
- Grin2d: Grin2d<tm1a(EUCOMM)Wtsi>/Grin2d<tm1a(EUCOMM)Wtsi>
- Grm1: Grm1<tm1Dgen>/Grm1<tm1Dgen>
- Grm5: Grm5<tm1Dgen>/Grm5<tm1Dgen>
- Grn: Grn<tm1.1Hiok>/Grn<+> PMID:29382817
- gro14: gro14/gro14 PMID:12955145
- gro17: gro17/gro17 PMID:12955145
- gro24: gro24/gro24 PMID:12955145
- gro25: gro25/gro25 PMID:12955145
- gro26: gro26/gro26 PMID:12955145
- gro27: gro27/gro27 PMID:12955145
- gro28: gro28/gro28 PMID:12955145
- gro29: gro29/gro29 PMID:12955145
- gro30: gro30/gro30 PMID:12955145
- gro31: gro31/gro31 PMID:12955145
- gro32: gro32/gro32 PMID:12955145
- gro34: gro34/gro34 PMID:12955145
- gro35: gro35/gro35 PMID:12955145
- gro36: gro36/gro36 PMID:12955145
- gro38: gro38/gro38 PMID:12955145
- gro4: gro4/gro4 PMID:12955145
- Gse1: Gse1<tm1a(EUCOMM)Wtsi>/Gse1<+>
- Gsk3a: Gsk3a<tm1a(EUCOMM)Wtsi>/Gsk3a<tm1a(EUCOMM)Wtsi>
- Gstz1: Gstz1<tm1Pgb>/Gstz1<tm1Pgb> PMID:15277241
- Gsx1: Gsx1<tm1Ssp>/Gsx1<tm1Ssp> PMID:8631293
- Gt(ROSA)26Sor (gene trap ROSA 26, Philippe Soriano): Gt(ROSA)26Sor<tm1(Gphb5)Lmac>/Gt(ROSA)26Sor<+> PMID:15699348; Gt(ROSA)26Sor<tm4(RNAi:Gsk3a,Gsk3b)Rkuhn>/Gt(ROSA)26Sor<+> PMID:18327788; Gt(ROSA)26Sor<tm1.1(Sall1)Ryn>/Gt(ROSA)26Sor<+> PMID:20053786; 8 more
- Gtf2ird1: Gtf2ird1<Tg(Alb1-Myc)166.8Sst>/Gtf2ird1<Tg(Alb1-Myc)166.8Sst> PMID:16293761; Gtf2ird1<tm1Hrd>/Gtf2ird1<tm1Hrd> PMID:22198572; Gtf2ird1<Tg(Alb1-Myc)166.8Sst>/Gtf2ird1<Tg(Alb1-Myc)166.8Sst> PMID:22652393; 1 more
- Gucy1b1 (guanylate cyclase 1, soluble, beta 1): Gucy1b1<tm1.1Frb>/Gucy1b1<tm1.1Frb> PMID:17452643
- Gy: Gy/Y PMID:15029877; Gy/Y PMID:3460077; Gy/Gy<+> PMID:3460077; 2 more
- Gys2: Gys2<tm1a(KOMP)Wtsi>/Gys2<tm1a(KOMP)Wtsi>
- H6pd: H6pd<tm1Pmst>/H6pd<tm1Pmst> PMID:21106871; H6pd<tm1a(EUCOMM)Wtsi>/H6pd<tm1a(EUCOMM)Wtsi>
- Hacd1: Hacd1<tm1Akih>/Hacd1<tm1Akih> PMID:28784662
- Hacd2: Hacd2<tm1a(EUCOMM)Hmgu>/Hacd2<tm1a(EUCOMM)Hmgu> PMID:36693621
- Hadh: Hadh<Gt(RRM279)Byg>/Hadh<Gt(RRM279)Byg> PMID:21990309
- Haglr: Haglr<tm1Vlcg>/Haglr<tm1Vlcg> PMID:24381249
- Hap1: Hap1<tm1Hay>/Hap1<tm1Hay> PMID:11971876
- Hat1: Hat1<tm1.1Mrpa>/Hat1<+> PMID:31290578
- Hax1: Hax1<tm1.1Gach>/Hax1<tm1.1Gach> PMID:20865787
- Hba: Hba<th-J>/Hba<+>; Hba<b3(th)>/Hba<+> PMID:7450330
- Hbs1l: Hbs1l<tm1a(KOMP)Wtsi>/Hbs1l<tm1a(KOMP)Wtsi> PMID:30707697
- Hcn2: Hcn2<tm1Ldw>/Hcn2<tm1Ldw> PMID:12514127; Hcn2<ap>/Hcn2<ap> PMID:19150498; Hcn2<m1Btlr>/Hcn2<m1Btlr>; 3 more
- Hdac2: Hdac2<Gt(W035F03)Joe>/Hdac2<Gt(W035F03)Joe> PMID:17909008
- Hdac4: Hdac4<Gt(OST361114)Lex>/Hdac4<Gt(OST361114)Lex> PMID:19672313
- Hecw2: Hecw2<tm1.1Fhe>/Hecw2<tm1.1Fhe> PMID:25555806
- Hells: Hells<tm1Kmu>/Hells<tm1Kmu> PMID:11325543; Hells<tm1Rarc>/Hells<tm1Rarc> PMID:15105378; Hells<tm1a(EUCOMM)Wtsi>/Hells<tm1a(EUCOMM)Wtsi>
- Helt: Helt<tm1Wrst>/Helt<tm1Wrst> PMID:16968817
- Hif1an: Hif1an<tm1.2Rsjo>/Hif1an<tm1.2Rsjo> PMID:20399150
- Hint1: Hint1<tm1Ibw>/Hint1<tm1Ibw> PMID:12810953
- Hip1: Hip1<tm1Hay>/Hip1<tm1Hay> PMID:12839988; Hip1<tm5.1(HIP1)Tsr>/Hip1<tm5.1(HIP1)Tsr> PMID:30224518
- Hipk2: Hipk2<tm1Afus>/Hipk2<tm1Afus> PMID:19364276
- Hivep2: Hivep2<tm1Sis>/Hivep2<tm1Sis> PMID:23389689
- Hk2: Hk2<tm1Laak>/Hk2<+> PMID:10428828
- Hmbs: Hmbs<tm1.1Rjde>/Hmbs<tm1.1Rjde> PMID:30615115
- Hmga1: Hmga1<tm1Afus>/Hmga1<tm1Afus> PMID:16510570
- Hmga2: Hmga2<tm1Cha>/Hmga2<tm1Cha> PMID:10742101; Hmga2<pg>/Hmga2<pg> PMID:14794889; Hmga2<pg-Tg40ACha>/Hmga2<pg-Tg40ACha> PMID:7958830; 5 more
- Hmgcs2: Hmgcs2<em1(IMPC)Tcp>/Hmgcs2<em1(IMPC)Tcp> PMID:35421611
- Hmx1: Hmx1<dmbo>/Hmx1<dmbo> PMID:19379485
- Hnf1a: Hnf1a<tm1Mya>/Hnf1a<tm1Mya> PMID:8598044; Hnf1a<tm2Mya>/Hnf1a<tm2Mya> PMID:8598044
- Hnf4a: Hnf4a<tm1b(EUCOMM)Hmgu>/Hnf4a<+>
- Hnrnpd: Hnrnpd<tm1Rjsc>/Hnrnpd<tm1Rjsc> PMID:17085481
- Hnrnph2: Hnrnph2<em2Jpat>/Y PMID:37463454; Hnrnph2<em1Jpat>/Y PMID:37463454; Hnrnph2<em2Jpat>/Hnrnph2<+> PMID:37463454
- Hoxa9: Hoxa9<tm1Mrc>/Hoxa9<tm1Mrc> PMID:17761289
- Hoxd13: Hoxd13<tm1Ddu>/Hoxd13<tm1Ddu> PMID:8106170
- Hp1bp3: Hp1bp3<tm1a(EUCOMM)Wtsi>/Hp1bp3<tm1a(EUCOMM)Wtsi> PMID:25662603
- Hpdl: Hpdl<em1Jgg>/Hpdl<em1Jgg> PMID:33188300
- Hprt1: Hprt1<tm5(Camk2a-BACE1)Geno>/Y PMID:25100603; Hprt1<tm5(Camk2a-BACE1)Geno>/Hprt1<tm5(Camk2a-BACE1)Geno> PMID:25100603
- Hr: Hr<ba>/Hr<ba>
- Hrc: Hrc<tm1Blk>/Hrc<tm1Blk> PMID:17030629
- Hrh1: Hrh1<tm1Wtn>/Hrh1<tm1Wtn> PMID:15331534
- Hs6st1: Hs6st1<tm1.1Wvc>/Hs6st1<tm1.1Wvc> PMID:18196599
- Hsd17b4: Hsd17b4<tm1Baes>/Hsd17b4<tm1Baes> PMID:10748062
- Hsf1: Hsf1<tm1Ijb>/Hsf1<tm1Ijb> PMID:10545106
- Hspg2: Hspg2<tm1Rdgr>/Hspg2<tm1Rdgr> PMID:17213231; Hspg2<tm1Soni>/Hspg2<tm1Soni> PMID:18647752; Hspg2<tm1.1Soni>/Hspg2<tm1.1Soni> PMID:18647752
- htd: htd/htd
- Htr2b: Htr2b<tm1Lum>/Htr2b<tm1Lum> PMID:10944220
- Htr2c: Htr2c<tm1Knk>/Htr2c<tm1Knk> PMID:19036977; Htr2c<tm1Knk>/Y PMID:19036977; Htr2c<tm1.1Eme>/Y PMID:20394819; 2 more
- Htr6: Htr6<tm1Lex>/Htr6<tm1Lex>; Htr6<tm1Arte>/Htr6<tm1Arte> PMID:18755168
- Htra2: Htra2<tm1Jdo>/Htra2<tm1Jdo> PMID:15509788; Htra2<tm1.2Hohj>/Htra2<tm1.2Hohj> PMID:25531304
- Htt: Htt<tm1Mfc>/Htt<tm1Mfc> PMID:17239451; Htt<tm6Mem>/Htt<tm8Mem> PMID:11709539; Htt<tm5Mem>/Htt<tm5Mem> PMID:19464370
- Hvf: Hvf/Hvf<+> PMID:30283900
- Iars1: Iars1<em2Nsas>/Iars1<em2Nsas> PMID:37108118
- Ibsp: Ibsp<tm1Jeau>/Ibsp<tm1Jeau> PMID:18458111
- Id4 (inhibitor of DNA binding 4): Id4<tm1Fsky>/Id4<tm1Fsky> PMID:20628571
- Ide: Ide<tm1a(EUCOMM)Wtsi>/Ide<tm1a(EUCOMM)Wtsi>
- Ids: Ids<tm1Muen>/Y PMID:12572850
- Ifitm5: Ifitm5<tm1Pmof>/Ifitm5<tm1Pmof> PMID:28880886
- Ifrd1 (interferon-related developmental regulator 1): Ifrd1<tm1Lah>/Ifrd1<tm1Lah> PMID:15060170
- Ifrd2: Ifrd2<tm1.1Lah>/Ifrd2<tm1.1Lah> PMID:37603466
- Ift122 (intraflagellar transport 122): Ift122<tm1a(EUCOMM)Wtsi>/Ift122<+>
- Igf1: Igf1<tm2Ts>/Igf1<tm2Ts> PMID:8958230; Igf1<tm1Arge>/Igf1<tm1Arge> PMID:11567053; Igf1<tm2Arge>/Igf1<tm2Arge> PMID:19033454; 2 more
- Igf1r (insulin-like growth factor I receptor): Igf1r<tm1Mhz>/Igf1r<tm1Mhz> PMID:10875258; Igf1r<tm1.2Mhz>/Igf1r<tm1.2Mhz> PMID:10875258
- Igf2: Igf2<tm1Rob>/Igf2<+> PMID:1997210; Igf2<tm1Rob>/Igf2<+> PMID:11846487
- Igf2bp1: Igf2bp1<Gt(OST33739)Lex>/Igf2bp1<Gt(OST33739)Lex> PMID:15121863
- Igf2bp2: Igf2bp2<tm1Mini>/Igf2bp2<tm1Mini> PMID:25863250
- Igfals: Igfals<tm1Yrb>/Igfals<tm1Yrb> PMID:10823924
- Igfbp4: Igfbp4<tm1Jep>/Igfbp4<tm1Jep> PMID:16675541
- Igfbp7: Igfbp7<tm1.1Dds>/Igfbp7<tm1.1Dds> PMID:24505323
- Ighmbp2: Ighmbp2<em1Cll>/Ighmbp2<em1Cll> PMID:34726235; Ighmbp2<em5Cx>/Ighmbp2<em5Cx> PMID:36413117
- Ikbkb: Ikbkb<tm1a(EUCOMM)Wtsi>/Ikbkb<+>
- Ikbkg: Ikbkg<tm1Mka>/Ikbkg<+> PMID:10911991
- Ikzf2: Ikzf2<tm1Kast>/Ikzf2<tm1Kast> PMID:19620299
- Il10: Il10<tm1Cgn>/Il10<tm1Cgn> PMID:12823276; Il10<tm1Cgn>/Il10<tm1Cgn> PMID:10579119
- Il15: Il15<tm1Imx>/Il15<tm1Imx> PMID:12816981
- Il1rn (interleukin 1 receptor antagonist): Il1rn<tm1Dih>/Il1rn<+> PMID:8855299; Il1rn<tm1Dih>/Il1rn<tm1Dih> PMID:8855299; Il1rn<tm1Yiw>/Il1rn<tm1Yiw> PMID:12874179
- Il22: Il22<tm1.1Lex>/Il22<tm1.1Lex> PMID:18264109
- Il6: Il6<tm1Kopf>/Il6<tm1Kopf> PMID:14988384
- Il6st: Il6st<tm1Ard>/Il6st<tm1Ard> PMID:11457894
- Ilrun (inflammation and lipid regulator with UBA-like and NBR1-like domains): Ilrun<tm1a(KOMP)Wtsi>/Ilrun<tm1a(KOMP)Wtsi> PMID:32912065
- Immp2l: Immp2l<Tg(Tyr)979Ove>/Immp2l<Tg(Tyr)979Ove> PMID:18094351; Immp2l<m1Btlr>/Immp2l<m1Btlr>
- Impact: Impact<tm1.1Casb>/Impact<tm1.1Casb> PMID:31166980
- Ing1: Ing1<tm1Avg>/Ing1<tm1Avg> PMID:16170338; Ing1<Gt(OST206270)Lex>/Ing1<Gt(OST206270)Lex> PMID:17332334
- Inha: Inha<tm1Bay>/Inha<tm1Bay> PMID:8090730
- Inpp1: Inpp1<tm1a(KOMP)Wtsi>/Inpp1<tm1a(KOMP)Wtsi>
- Inpp4a: Inpp4a<tm1Tsak>/Inpp4a<tm1Tsak> PMID:20463662
- Inpp5a: Inpp5a<Gt(OST50073)Lex>/Inpp5a<Gt(OST50073)Lex> PMID:26051944
- Inpp5d: Inpp5d<tm1Rkh>/Inpp5d<tm1Rkh> PMID:9620849; Inpp5d<m5Btlr>/Inpp5d<m5Btlr>
- Inppl1: Inppl1<tm1Glas>/Inppl1<tm1Glas> PMID:15654325; Inppl1<tm1Glas>/Inppl1<+> PMID:15654325; Phox2a/Inppl1<tm1Ssch>/Inppl1<+> PMID:11343120
- Ins2: Ins2<Akita>/Ins2<+> PMID:17334640; Ins2<Akita>/Ins2<+> PMID:15914643; Ins2<C95S>/Ins2<C95S> PMID:17303807; 4 more
- Insig1 (insulin induced gene 1): Insig1<tm1.1Aztc>/Insig1<tm1.1Aztc> PMID:23919961; Insig1<em1(IMPC)Ccpcz>/Insig1<em1(IMPC)Ccpcz>
- Insr: Insr<tm1Jja>/Insr<tm1Jja> PMID:8612577
- Invs: Invs<inv>/Invs<inv> PMID:8480178
- Irs1: Irs1<tm1Jos>/Irs1<tm1Jos> PMID:7526222; Irs1<tm1Tka>/Irs1<tm1Tka> PMID:7969452; Irs1<tm1Tka>/Irs1<tm1Tka> PMID:9541510; 6 more
- Irs2: Irs2<tm1Mfw>/Irs2<tm1Mfw> PMID:11812758
- Irs4: Irs4<tm1Lhd>/Y PMID:10644546
- Irx3: Irx3<tm1Hui>/Irx3<tm1Hui> PMID:24646999
- Itga11: Itga11<tm1Dgul>/Itga11<tm1Dgul> PMID:17420280; Itga11<m1Btlr>/Itga11<m1Btlr>
- Itgb1: Itgb1<tm2Son>/Itgb1<tm2Son> PMID:12620989
- Itgb1bp1: Itgb1bp1<tm1Ref>/Itgb1bp1<tm1Ref> PMID:17567669
- Itgb6 (integrin beta 6): Itgb6<em1(IMPC)Ccpcz>/Itgb6<em1(IMPC)Ccpcz>
- Itpa: Itpa<tm1Skmi>/Itpa<tm1Skmi> PMID:19498443
- Itprid2 (ITPR interacting domain containing 2): Itprid2<tm1Sawa>/Itprid2<tm1Sawa> PMID:19156225
- Itsn1: Itsn1<Gt(pT1ATGBetageo)1Ruiz>/Itsn1<Gt(pT1ATGBetageo)1Ruiz> PMID:23447614
- Jag1: Jag1<Ndr>/Jag1<Ndr> PMID:29162437
- Jak1: Jak1<tm1Rds>/Jak1<tm1Rds> PMID:9590172; Jak1<M1Mhda>/Jak1<+> PMID:23791841
- Jcad: Jcad<tm1Kih>/Jcad<tm1Kih> PMID:28705794; Jcad<tm1Kih>/Jcad<+> PMID:28705794
- Jun: Jun<tm2.1Wag>/Jun<tm2.1Wag> PMID:10080190
- Jund: Jund<tm1Mya>/Jund<tm1Mya> PMID:24411941
- Kalrn (kalirin, RhoGEF kinase): Kalrn<tm2.1Npl>/Kalrn<tm2.1Npl> PMID:23116210
- Kansl1: Kansl1<tm1b(EUCOMM)Hmgu>/Kansl1<+> PMID:28704368
- Kat14: Kat14<tm1a(KOMP)Wtsi>/Kat14<tm1a(KOMP)Wtsi>
- Kat2a: Kat2a<tm3Roth>/Kat2a<tm3Roth> PMID:18330926
- Kat6a: Kat6a<tm1.1Glac>/Kat6a<tm1.1Glac> PMID:19264921
- Kat6b (K(lysine) acetyltransferase 6B): Kat6b<Gt(pKC199)1Pgr>/Kat6b<Gt(pKC199)1Pgr> PMID:10821753; Kat6b<Gt(pKC199)1Pgr>/Kat6b<+> PMID:21804188
- Kazn: Kazn<tm1a(EUCOMM)Wtsi>/Kazn<tm1a(EUCOMM)Wtsi>
- Kbtbd13 (kelch repeat and BTB (POZ) domain containing 13): Kbtbd13<tm1.1Coeo>/Kbtbd13<tm1.1Coeo> PMID:31671076
- Kbtbd2: Kbtbd2<m1Btlr>/Kbtbd2<m1Btlr> PMID:27708159; Kbtbd2<em1Btlr>/Kbtbd2<em1Btlr> PMID:27708159; Kbtbd2<m2Btlr>/Kbtbd2<m2Btlr>
- Kcna2: Kcna2<tm1Tem>/Kcna2<tm1Tem> PMID:17634333; Kcna2<Pgu>/Kcna2<Pgu> PMID:20696761; Kcna2<Pgu>/Kcna2<+> PMID:20696761
- Kcna3: Kcna3<tm1Gvd>/Kcna3<tm1Gvd> PMID:12588802
- Kcne2: Kcne2<tm1a(EUCOMM)Wtsi>/Kcne2<tm1a(EUCOMM)Wtsi>
- Kcnj10: Kcnj10<tm1Lst>/Kcnj10<tm1Lst> PMID:11466414
- Kcnj6: Kcnj6<wv>/Kcnj6<wv> PMID:11596045; Kcnj6<wv>/Kcnj6<wv>
- Kcnk5: Kcnk5<Gt(pGT1.8TM)1Gray>/Kcnk5<Gt(pGT1.8TM)1Gray> PMID:15141089
- Kcnma1: Kcnma1<tm1Rwa>/Kcnma1<tm1Rwa> PMID:15184377
- Kcnq1: Kcnq1<tm2Kpfe>/Kcnq1<tm2Kpfe> PMID:15498462
- Kcnq1ot1 (KCNQ1 overlapping transcript 1): Kcnq1ot1<tm1.1Mjh>/Kcnq1ot1<+> PMID:12410230
- Kdm3b: Kdm3b<tm1Jxu>/Kdm3b<tm1Jxu> PMID:25892958
- Kdm4c: Kdm4c<tm1a(KOMP)Wtsi>/Kdm4c<tm1a(KOMP)Wtsi>; Kdm4c<Gt(897)Tgen>/Kdm4c<+> PMID:26248577
- Kdm4d: Kdm4d<tm1Zuk>/Kdm4d<tm1Zuk> PMID:21293030
- Kdm5c: Kdm5c<tm1.2Yshi>/Y PMID:26804915
- Keap1: Keap1<tm1Mym>/Keap1<tm1Mym> PMID:14517554
- Khdrbs1 (KH domain containing, RNA binding, signal transduction associated 1): Khdrbs1<tm1Rchd>/Khdrbs1<tm1Rchd> PMID:16362077
- Kif14: Kif14<lag>/Kif14<lag> PMID:23308235
- Kif4: Kif4<em1Noh>/Y PMID:36482480
- Kifbp: Kifbp<em1Hmy>/Kifbp<em1Hmy> PMID:29192291; Kifbp<em2Hmy>/Kifbp<em2Hmy> PMID:29192291
- Kiss1: Kiss1<tm1Coll>/Kiss1<tm1Coll> PMID:17563351
- Kiss1r: Kiss1r<tm1Gstn>/Kiss1r<tm1Gstn> PMID:14652023; Kiss1r<tm1Rla>/Kiss1r<tm1Rla> PMID:17595229; Kiss1r<Gt1Stei>/Kiss1r<Gt1Stei> PMID:17699664; 2 more
- Kit: Kit<W>/Kit<W-v> PMID:14869351; Kit<W-v>/Kit<W-v> PMID:14869351; Kit<W>/Kit<W> PMID:14869351
- Kitl: Kitl<Sl>/Kitl<Sl-d> PMID:15765184
- Kl: Kl<tm1Yin>/Kl<tm1Yin> PMID:14528024; Kl<tm1Lex>/Kl<tm1Lex>; Kl<kl>/Kl<kl> PMID:12446599
- Klb: Klb<tm1Yin>/Klb<tm1Yin> PMID:16075061; Klb<tm1.2Sakl>/Klb<tm1.2Sakl> PMID:22958921
- Klc1: Klc1<m1Btlr>/Klc1<m1Btlr>
- Klf3 (Kruppel-like transcription factor 3 (basic)): Klf3<m1Cmhd>/Klf3<+> PMID:23874215; Klf3<Gt(XS0187)Wtsi>/Klf3<Gt(XS0187)Wtsi> PMID:23874215; Klf3<Gt(CH0516)Wtsi>/Klf3<Gt(CH0516)Wtsi> PMID:23874215
- Klhl1: Klhl1<em1(IMPC)Ccpcz>/Klhl1<em1(IMPC)Ccpcz>
- Klhl24: Klhl24<em2Xtan>/Klhl24<+> PMID:27798626
- Klhl31: Klhl31<em1Eno>/Klhl31<em1Eno> PMID:28872460
- Kmt2a: Kmt2a<tm1(AFF1)Ksy>/Kmt2a<+> PMID:16551973; Kmt2a<tm2(MLLT3)Thr>/Kmt2a<tm2(MLLT3)Thr> PMID:16551973
- Kmt2d: Kmt2d<Gt(RRT024)Byg>/Kmt2d<+> PMID:25273096; Kmt2d<Gt(RRT024)Byg>/Kmt2d<+> PMID:25346535
- Kmt2e: Kmt2e<tm1.1Hjf>/Kmt2e<tm1.1Hjf> PMID:18952892; Kmt2e<tm1Apa>/Kmt2e<tm1Apa> PMID:18854576
- Kmt5b: Kmt5b<tm1a(KOMP)Wtsi>/Kmt5b<+>; Kmt5b<tm1a(KOMP)Wtsi>/Kmt5b<tm1a(KOMP)Wtsi>
- Kpna6: Kpna6<Gt(AJ0609)Wtsi>/Kpna6<Gt(AJ0609)Wtsi> PMID:34473250; Kpna6<tm1Bdr>/Kpna6<tm1Bdr> PMID:34473250
- Krt10: Krt10<tm1Tmm>/Krt10<+> PMID:8603923
- Krt16 (keratin 16): Krt16<tm1(KOMP)Vlcg>/Krt16<tm1(KOMP)Vlcg> PMID:22336941
- Krt6a: Krt6a/Krt6b<tm1Cou>/Krt6a/Krt6b<tm1Cou> PMID:10953016
- Krt6b: Krt6a/Krt6b<tm1Cou>/Krt6a/Krt6b<tm1Cou> PMID:10953016
- Krt71: cu/cu
- Krt8: Krt8<tm1Rgo>/Krt8<tm1Rgo> PMID:15007064
- Krtap8-1: Krtap8-1<em1(IMPC)Ccpcz>/Krtap8-1<em1(IMPC)Ccpcz>
- Ky: Ky<ky>/Ky<ky> PMID:4123573
- l15R9: l15R9<1R>/l15R9<1R>
- L1cam: L1cam<tm1Sor>/Y PMID:9580664
- Lama2: Lama2<tm1Eeng>/Lama2<tm1Eeng> PMID:9710454; Lama2<dy-7J>/Lama2<dy-7J> PMID:18430779; Lama2<dy>/Lama2<dy> PMID:16589799; 3 more
- Lama3: Lama3<tm1Crt>/Lama3<tm1Crt> PMID:10366601
- Lama4: Lama4<tm1Ktry>/Lama4<tm1Ktry> PMID:11809810
- Lamb2: Lamb2<npht>/Lamb2<npht> PMID:24293254
- Lamb3: Lamb3<tm1.1Hosc>/Lamb3<tm1.1Hosc> PMID:25350318
- Lamp2: Lamp2<tm1Psa>/Lamp2<tm1Psa> PMID:10972293
- Large1: Large1<myd>/Large1<myd> PMID:939913
- Lasp1: Lasp1<tm1Chew>/Lasp1<tm1Chew> PMID:18483181
- Lat: Lat<tm1.1Mal>/Lat<tm1.1Mal> PMID:29902238
- Lats1: Lats1<tm1Tx>/Lats1<tm1Tx> PMID:9988269; Lats1<tm1Noj>/Lats1<tm1Noj> PMID:23230145
- Ldb3: Ldb3<tm2Chen>/Ldb3<tm2Chen> PMID:12499364; Ldb3<tm3Chen>/Ldb3<tm3Chen> PMID:12499364
- Lepr (leptin receptor): Lepr<tm2Mgmj>/Lepr<tm2Mgmj> PMID:17415414
- Lgi1: Lgi1<tm1.1Ics>/Lgi1<tm1.1Ics> PMID:20659958
- Lgi4: Lgi4<tm1Sjm>/Lgi4<tm1Sjm> PMID:21068328
- Lgmn: Lgmn<tm1Ihn>/Lgmn<tm1Ihn> PMID:12775715
- Lgr4: Lgr4<Gt(pGT0TMpfs)1Wcs>/Lgr4<Gt(pGT0TMpfs)1Wcs> PMID:15192078; Lgr4<Gt(LST020)Byg>/Lgr4<Gt(LST020)Byg> PMID:18424556; Lgr4<Gt(pGT0TMpfs)1Wcs>/Lgr4<Gt(pGT0TMpfs)1Wcs> PMID:16406039
- Lhcgr: Lhcgr<tm1Hht>/Lhcgr<tm1Hht> PMID:11145748
- Lhx8: Lhx8<tm1Vpa>/Lhx8<tm1Vpa> PMID:15978004
- Li: Li/Li<+> PMID:9467016
- Lif: Lif<tm1Stw>/Lif<tm1Stw> PMID:1522892
- Lifr: Lifr<tm1Cgre>/Lifr<tm1Cgre> PMID:7501019
- Lig1: Lig1<tm3Dwm>/Lig1<tm3Dwm> PMID:12124343
- Lig4: Lig4<tm2.1Fwa>/Lig4<tm2.1Fwa> PMID:20133615
- Lin28a: Lin28a<tm1Egm>/Lin28a<tm1Egm> PMID:23378032; Lin28a<tm1.1Gqda>/Lin28a<tm1.1Gqda> PMID:23666760
- Lin7c: Lin7c<tm1Dsb>/Lin7c<tm1Dsb> PMID:17923534
- Lipa: Lipa<tm1Hodu>/Lipa<tm1Hodu> PMID:9700186
- Lipe (lipase E, hormone sensitive type): Lipe<tm1Land>/Lipe<tm1Land> PMID:18335062
- Lipi: Lipi<lpd1>/Lipi<lpd1> PMID:9499429
- Lmna: Lmna<tm1Stw>/Lmna<tm1Stw> PMID:10579712; Lmna<tm1Gbon>/Lmna<tm1Gbon> PMID:15548545; Lmna<tm1Lgf>/Lmna<+> PMID:18757838; 9 more
- Lmnb1: Lmnb1<tm1a(EUCOMM)Wtsi>/Lmnb1<+>
- Lmo7: Lmo7<tm1Tilg>/Lmo7<tm1Tilg> PMID:12761045
- Lmod2: Lmod2<Tn(pb-Act-RFP)1.1Zhu>/Lmod2<Tn(pb-Act-RFP)1.1Zhu> PMID:27274810
- Lmod3: Lmod3<Tn(pb-Act-RFP)1.1Zhu>/Lmod3<Tn(pb-Act-RFP)1.1Zhu> PMID:26035871
- Lmtk3: Lmtk3<tm1Tya>/Lmtk3<tm1Tya> PMID:24760852
- Lncpint (long non-protein coding RNA, Trp53 induced transcript): Lncpint<tm1Vlcg>/Lncpint<tm1Vlcg> PMID:24381249; Lncpint<tm1Vlcg>/Lncpint<tm1Vlcg> PMID:25909911; Lncpint<tm1Vlcg>/Lncpint<+> PMID:25909911
- Lpar1: Lpar1<mpc125H>/Lpar1<mpc125H> PMID:27534441
- Lpin1: Lpin1<fld>/Lpin1<fld> PMID:10884287
- Lpin3: Lpin3<tm1Reue>/Lpin3<tm1Reue> PMID:24634820
- Lrfn2: Lrfn2<tm1.1Jaru>/Lrfn2<tm1.1Jaru> PMID:33481887
- Lrig1: Lrig1<tm1a(EUCOMM)Wtsi>/Lrig1<tm1a(EUCOMM)Wtsi>; Lrig1<tm1a(EUCOMM)Wtsi>/Lrig1<tm1a(EUCOMM)Wtsi> PMID:24652767
- Lrig2: Lrig2<tm1.1Hhed>/Lrig2<tm1.1Hhed> PMID:24023893
- Lrig3: Lrig3<tm1.1Hhed>/Lrig3<tm1.1Hhed> PMID:27009049
- Lrp5: Lrp5<Gt(OST164883)Lex>/Lrp5<Gt(OST164883)Lex> PMID:17147489
- Lrp6 (low density lipoprotein receptor-related protein 6): Lrp6<Gt(LST067)Byg>/Lrp6<+> PMID:22232553
- Lrrc4b: Lrrc4b<tm1Lex>/Lrrc4b<tm1Lex> PMID:31166939
- Lrrc7: Lrrc7<tm1.1Mabk>/Lrrc7<tm1.1Mabk> PMID:22072671
- Lrrc8a: Lrrc8a<tm1.1Geha>/Lrrc8a<tm1.1Geha> PMID:24752297
- Lrtm2: Lrtm2<tm1.1Jaru>/Lrtm2<tm1.1Jaru> PMID:35615067
- Lsamp: Lsamp<tm1Jinn>/Lsamp<tm1Jinn> PMID:20888367
- Ltbp1: Ltbp1<tm1a(EUCOMM)Wtsi>/Ltbp1<tm1a(EUCOMM)Wtsi>
- Ltbp3: Ltbp3<tm1Bdvc>/Ltbp3<tm1Bdvc> PMID:11790802
- Ltbp4: Ltbp4<Gt(E301B04)Wrst>/Ltbp4<Gt(E301B04)Wrst> PMID:25713297
- Ltn1: Ltn1<lister>/Ltn1<lister> PMID:19196968; Ltn1<tm1b(EUCOMM)Hmgu>/Ltn1<tm1b(EUCOMM)Hmgu>
